MIS12/MIND type complex
Xenopus laevis, Gene Ontology annotations

A multiprotein kinetochore subcomplex that binds to centromeric chromatin and forms part of the outer kinetochore. It helps to recruit outer kinetochore subunits that will bind to microtubules. In humans, it consists of MIS12, DSN1, NSL1 and PMF1.

Identifier: GO:0000444
Synonyms: MIND complex
Parent terms: is a outer kinetochore
Aspect: cellular component
Evidence codes: IEA electronic annotation

Genes annotated directly (2):
- dsn1.L (DSN1 homolog, MIS12 kinetochore complex component L homeolog): part of, IEA
- pmf1.L (polyamine-modulated factor 1 L homeolog): part of, IEA
